Pathway: tyrosine biosynthesis II
Species: Mus musculus
Database: MouseCyc, ConsensusPathDB

Genes (3):
Paics, Pcbd1, Pah
